# signal peptide processing

Organism: Homo sapiens
Source: Harmonizome dataset GO Biological Process Annotations 2015
Set type: biological process

The proteolytic removal of a signal peptide from a protein during or after transport to a specific location in the cell. (Gene Ontology, GO_0006465)

Genes (8):
CLN5, FURIN, PCSK5, SEC11A, SEC11C, SPCS1, SPCS2, SPCS3

Link: http://amigo.geneontology.org/amigo/term/GO:0006465
